Organism: Homo sapiens
Source: Harmonizome dataset HPO Gene-Disease Associations
Set type: phenotype
Association: gene-phenotype associations by mapping disease genes to disease phenotypes
Measurement: association by data aggregation

Genes (22):
- CHD7 (chromodomain helicase DNA binding protein 7)
- ESCO2 (establishment of sister chromatid cohesion N-acetyltransferase 2)
- FANCA (FA complementation group A)
- FANCB (FA complementation group B)
- FANCC (FA complementation group C)
- FANCD2 (FA complementation group D2)
- FANCE (FA complementation group E)
- FGF10 (fibroblast growth factor 10)
- FGFR2 (fibroblast growth factor receptor 2)
- FGFR3 (fibroblast growth factor receptor 3)
- FLNB (filamin B)
- HOXD13 (homeobox D13)
- LMBR1 (limb development membrane protein 1)
- MIPOL1 (mirror-image polydactyly 1)
- RBM8A (RNA binding motif protein 8A)
- RECQL4 (RecQ like helicase 4)
- SALL4 (spalt like transcription factor 4)
- SEMA3E (semaphorin 3E)
- SF3B4 (splicing factor 3b subunit 4)
- TBX3 (T-box transcription factor 3)
- WNT7A (Wnt family member 7A)
- ZIC3 (Zic family zinc finger 3)

Gene set: absent forearm bone
Absence of one or more forearm bones associated with congenital failure of development. (Human Phenotype Ontology, HP_0003953)
Link: http://compbio.charite.de/hpoweb/showterm?id=HP:0003953
